# oligopeptide transmembrane transporter activity

Organism: Candida albicans SC5314
Source: Gene Ontology annotations
Aspect: molecular function
Evidence codes: IBA biological aspect of ancestor; IEA electronic annotation; IGI genetic interaction; ISS sequence or structural similarity; NAS non-traceable author statement

Enables the transfer of oligopeptides from one side of a membrane to the other. Oligopeptides are molecules that contain a small number (2 to 20) of amino-acid residues connected by peptide linkages.

Genes annotated directly (9):
- OPT7 (Opt7p): enables, IBA
- OPT5 (Opt5p): enables, IGI with CGD:CAL0003352, CGD:CAL0001200, CGD:CAL0001204 PMID:16629678; IEA; IBA
- OPT1 (oligopeptide transporter): enables, IGI with CGD:CAL0001200, CGD:CAL0001204 PMID:16629678; IBA
- OPT2 (Opt2p): enables, IGI with CGD:CAL0003352, CGD:CAL0001204, CGD:CAL0001200 PMID:16629678; IEA; IBA
- OPT4 (Opt4p): enables, IGI with CGD:CAL0003352, CGD:CAL0001200, CGD:CAL0002526, CGD:CAL0001204 PMID:16629678; IEA; IBA
- OPT3 (Opt3p): enables, IGI with CGD:CAL0001200, CGD:CAL0003352 PMID:16629678; IBA
- PTR2 (Ptr2p): enables, ISS PMID:15470236
- OPT8 (Opt8p): enables, NAS PMID:15470236; IEA
- OPT6 (Opt6p): enables, IEA; IBA

Further genes annotated to more specific terms (8):
- DAL5 (allantoate permease)
- DAL9 (Dal9p)
- DAL52 (Dal52p)
- HST6 (ATP-binding cassette alpha-factor transporter)
- PTR22 (Ptr22p)
- MDL1 (ATP-binding cassette permease)
- MDL2 (Mdl2p)
- DAL8 (Dal8p)

Identifier: GO:0035673
Parent terms: is a transmembrane transporter activity
Child terms with annotated genes: ABC-type oligopeptide transporter activity (3); tripeptide transmembrane transporter activity (3); dipeptide transmembrane transporter activity (6); tetrapeptide transmembrane transporter activity (1)
